GOMF_CARBOXY_LYASE_ACTIVITY
Mus musculus, MSigDB 2026.2.Mm, GO molecular function

carboxy-lyase activity

Exact source: GO:0016831

Members (33):
4931406C07Rik, Acmsd, Acod1, Amd1, Amd2, Azin1, Coq4, Csad, Ddc, Ddt, Echdc1, Fahd1, Gad1, Gad2, Gadl1, Ggcx, Got1, Hdc, Me1, Me2, Me3, Mlycd, Mvd, Odc1, Paics,
Pck1, Pck2, Pisd, Ppcdc, Umps, Urad, Urod, Uxs1
